Middle Cerebral Artery Occlusion
Homo sapiens, DisGeNET, curated associations

UMLS: C0740391
Class: Acquired Abnormality

Associated genes (34):
- IL1B (interleukin 1 beta): score 0.40; CTD; 1 papers
- IL6 (interleukin 6): score 0.40; CTD; 3 papers
- MMP9 (matrix metallopeptidase 9): score 0.38; CTD; 1 papers
- STAT3 (signal transducer and activator of transcription 3): score 0.37; CTD; 1 papers
- CCL2 (C-C motif chemokine ligand 2): score 0.36; CTD; 3 papers
- EDN1 (endothelin 1): score 0.35; CTD; 1 papers
- IGF1 (insulin like growth factor 1): score 0.34; CTD; 1 papers
- NGF (nerve growth factor): score 0.34; CTD; 1 papers
- PLAT (plasminogen activator, tissue type): score 0.34; CTD; 4 papers
- ICAM1 (intercellular adhesion molecule 1): score 0.32; CTD; 1 papers
- FGF21 (fibroblast growth factor 21): score 0.32; CTD; 1 papers
- ATF3 (activating transcription factor 3): score 0.31; CTD; 1 papers
- C3 (complement C3): score 0.31; CTD; 1 papers
- IL11 (interleukin 11): score 0.31; CTD; 1 papers
- SMOX (spermine oxidase): score 0.31; CTD; 1 papers
- SPHK2 (sphingosine kinase 2): score 0.31; CTD; 1 papers
- ADORA1 (adenosine A1 receptor): score 0.30; CTD; 1 papers
- ALOX5 (arachidonate 5-lipoxygenase): score 0.30; CTD; 1 papers
- SERPINH1 (serpin family H member 1): score 0.30; CTD; 1 papers
- FOS (Fos proto-oncogene, AP-1 transcription factor subunit): score 0.30; CTD; 1 papers
- GABRA6 (gamma-aminobutyric acid type A receptor subunit alpha6): score 0.30; CTD; 1 papers
- CXCL2 (C-X-C motif chemokine ligand 2): score 0.30; CTD; 1 papers
- HSPD1 (heat shock protein family D (Hsp60) member 1): score 0.30; CTD; 1 papers
- IL6ST (interleukin 6 cytokine family signal transducer): score 0.30; CTD; 1 papers
- CXCR2 (C-X-C motif chemokine receptor 2): score 0.30; CTD; 1 papers
- JUNB (JunB proto-oncogene, AP-1 transcription factor subunit): score 0.30; CTD; 1 papers
- PLAU (plasminogen activator, urokinase): score 0.30; CTD; 3 papers
- PLD1 (phospholipase D1): score 0.30; CTD; 1 papers
- S100A5 (S100 calcium binding protein A5): score 0.30; CTD; 1 papers
- CCL7 (C-C motif chemokine ligand 7): score 0.30; CTD; 1 papers
- SOD2 (superoxide dismutase 2): score 0.30; CTD; 1 papers
- TNFAIP6 (TNF alpha induced protein 6): score 0.30; CTD; 1 papers
- XDH (xanthine dehydrogenase): score 0.30; CTD; 1 papers
- IL22 (interleukin 22): score 0.30; CTD; 1 papers
